Factor: K09A11.1 (BED-type domain-containing protein)
Organism: Caenorhabditis elegans
Source: GTRD 18.06
Method: at least one ChIP-seq meta-cluster of the factor in the promoter, -1000 to +100 bp from the transcription start site

Bound genes (459):
21ur-10291, 21ur-10474, 21ur-13616, 21ur-13751, 21ur-13979, 21ur-14419, 21ur-328, 21ur-366, 21ur-4706, 21ur-5629, 21ur-6137, 21ur-78, aakb-2, acbp-6, ajm-1, alg-5, algn-13, anmt-2, apb-1, arf-6, atg-18, atx-2, B0334.12, B0495.9, B0523.6,
bath-35, bop-1, btbd-10, C02B4.8, C02B4.t2, C02D4.10, C02D4.8, C02D4.t1, C04A11.t1, C04A2.11, C04A2.t1, C04E7.7, C04E7.t1, C04G6.12, C05D2.16, C05D2.17, C05G6.t1, C06A1.9, C06G1.t1, C14B9.14, C14B9.t1, C14F11.14, C16A11.2, C16C10.4, C17C3.22,
C17C3.23, C18H7.16, C27H5.9, C27H6.5, C30C11.14, C33G3.12, C33G3.t2, C34C12.2, C37A2.t1, C40H5.13, C40H5.t1, C42D8.14, C42D8.t1, C46C2.8, C46F11.4, C51F7.3, C51F7.4, C52E12.t1, C53A5.18, C53C7.t1, C53C7.t2, ccdc-47, cdc-48.1, cdk-7, cdk-9,
cisd-3.1, clec-53, cls-2, cogc-3, col-72, cox-5A, cox-5B, cox-6B, cox-6C, cpf-2, cpr-9, cyc-2.1, cyn-11, D1046.11, D1046.6, D1046.t1, ddp-1, dhs-8, dnj-29, drr-2, dvc-1, E03E2.t1, ears-2, ecps-1, eelo-2,
egg-5, ekl-4, emb-1, erfa-3, F09E5.10, F09E5.8, F09E5.9, F12F6.11, F12F6.17, F14B4.t1, F15D3.t1, F15G9.8, F15G9.t1, F15G9.t2, F16A11.7, F17H10.8, F17H10.t1, F25F6.3, F25F6.4, F25F6.t1, F25F6.t2, F26E4.14, F26E4.16, F28H6.7, F28H6.9,
F28H6.t1, F29C4.12, F29C4.9, F29C4.t1, F32E10.10, F33A8.11, F35F10.10, F35H8.10, F35H8.t1, F38E11.14, F38G1.t2, F39B2.14, F39G3.3, F41D9.t3, F42A10.12, F42A10.t1, F42A10.t2, F42D1.t1, F44E5.4, F44E5.5, F44E7.17, F44E7.4, F47E1.13, F47E1.t1, F47G6.6,
F47G6.t1, F48A11.4, F49C12.9, F52D10.12, F52D10.7, F52H2.10, F52H2.t2, F54C9.12, F54C9.14, F54E7.10, F54E7.11, F55A11.10, F55A11.11, F55A11.13, F56F3.t1, F57F5.7, F57F5.t1, F59C12.10, F59C12.11, F59C12.9, F59C12.t3, fbxb-58, fbxb-66, fbxb-85, fbxc-44,
fbxl-3, fld-1, ftt-2, gcy-33, gei-6, gly-13, grld-1, gst-27, gtsf-1, H09I01.2, H09I01.4, hach-1, haf-6, hda-1, hex-3, him-17, his-67, his-68, hsp-110, hsp-60, hsr-9, hxk-2, idhg-1, iff-2, ima-1,
ints-4, K01G5.10, K02A4.4, K02A4.9, K02A4.t2, K05C4.2, K05C4.7, K06A4.13, K06A4.t1, K09A11.1, K09C8.11, K09C8.t1, K09G1.1, K10C3.10, K10D2.5, K10H10.11, K10H10.14, K11H12.12, K11H12.13, K11H12.8, K12G11.14, K12H4.5, klp-13, krr-1, larp-1,
let-504, lev-9, lin-28, lin-35, linc-82, lsy-13, M02F4.t1, M02F4.t2, M106.6, M57.t1, mans-3, math-33, mdt-19, mdt-9, meic-1, mel-46, mig-22, mir-229, mir-354, mir-52, mir-64, mir-65, mlcd-1, mlk-1, mog-4,
mog-5, mom-1, mrg-1, mrps-28, mrps-34, mtcu-2, mtss-1, myrf-1, nas-10, ndua-2, ndua-8, nduc-2, nhr-255, nmad-1, npp-6, npp-8, nspc-17, ntl-11, otub-2, pals-18, pdhk-2, piit-1, plrg-1, pqn-51, prp-19,
pvf-1, R01H5.2, R01H5.t1, R04A9.t1, R04D3.t2, R04D3.t3, R05F9.14, R107.5, R10D12.13, R11.t1, R11.t2, R11.t3, R12E2.18, R148.3, R160.11, ragc-1, rbc-2, ril-1, rnf-121, rpl-15, rpl-18A, rpl-3, rpl-35, rpl-37A, rpl-7A,
rpn-3, rpn-7, rpr-1, rps-12, rps-19, rps-20, rps-26, rps-28, rtfo-1, sas-5, scc-2, scpl-3, set-16, set-21, sgt-1, ska-3, sls-2.2, sls-2.4, smg-2, sor-3, spc-1, spcs-2, spcs-3, spd-5, spe-48,
spgt-1, srbc-3, sre-1, sre-23, srrt-1, ssb-1, sto-4, sup-5, swsn-3, T01B7.5, T02E1.9, T03F7.14, T03F7.8, T06C12.16, T06H11.17, T06H11.18, T06H11.t2, T07H6.t2, T13C5.6, T15B12.t1, T19B4.8, T19B4.9, T21B4.18, T21B4.19, T21B4.t1,
T22B2.9, T22F7.t1, T27A3.12, T27A3.9, T27A8.8, T28B4.14, T28B4.t1, T28D6.10, T28D6.13, T28D6.15, tasp-1, tmem-107, tos-1, ttc-7, twk-5, uba-5, ubr-4, uncp-18, vig-1, vps-25, vps-51, W01C9.6, W01D2.3, W01D2.7, W01D2.9,
W02D3.4, W02G9.7, W02G9.t2, W03C9.11, W03C9.9, W03C9.t1, W03G11.t1, W04C9.2, W04C9.6, W04G5.12, W05B2.8, W06H8.12, W06H8.14, W06H8.17, W06H8.6, W09G10.t1, WBGene00013099, wip-1, wrt-3, wwp-1, Y108G3AL.8, Y116A8C.9, Y116F11A.8, Y116F11A.9, Y116F11A.t1,
Y15E3A.13, Y15E3A.8, Y17G9B.5, Y22D7AL.10, Y22D7AL.17, Y22D7AL.6, Y22D7AL.t3, Y22D7AL.t4, Y23H5B.10, Y23H5B.7, Y24D9A.10, Y24D9A.9, Y24F12A.1, Y37A1B.332, Y37A1B.333, Y37A1B.335, Y37A1B.336, Y37A1B.337, Y37E11C.3, Y38F2AR.14, Y39A1A.28, Y39A3CL.7, Y39B6A.70, Y39B6A.t9, Y39E4B.6,
Y39G8B.2, Y41D4B.4, Y43F8C.22, Y47D3A.14, Y53F4B.48, Y55F3BR.15, Y55F3BR.19, Y62E10A.20, Y65B4BR.10, Y67D2.8, Y71F9AM.7, Y71H2AM.20, Y71H9A.9, Y73B3A.13, Y76B12C.6, Y82E9BR.t1, Y87G2A.1, Y87G2A.18, ZC455.14, ZC455.t1, zfp-1, zip-2, ZK265.10, ZK563.8, ZK563.t1,
ZK643.9, ZK678.11, ZK678.t1, ZK899.10, ZK899.9, ZK899.t1, ZK994.7, ZK994.t2, znf-207
